Organism: Homo sapiens
Source: Enrichr library Rummagene signatures
Set type: gene sets mined from supplementary tables of open-access papers
Resource: https://rummagene.com/

Labelled down (178):
AADACL2, AADACL3, ABHD17C, ACOD1, ACSBG1, AGPAT1, AHSG, AKR1C1, AKR1C2, AKR1C3, AKR1C4, ALDH3B1, AMER2, AMZ2, AOPEP, ARAP2, ARHGAP11A, ARL4A, BEND6, BMAL1, BORCS5, BRD2, BTC, CABP5, CALHM3,
CASP8, CCDC183, CCNL1, CD247, CDH17, CEACAM1, CEACAM5, CEACAM6, CEACAM7, CELA2A, CELA2B, CELF1, CELF4, CELF5, CEP95, CFAP36, CFAP68, CLIP1, CMTR1, CRCP, CREM, CSF2RB, CSRNP1, CUX2, CYP19A1,
DDIT3, DHX58, DNAAF9, DNAJA3, DUSP21, EIF2AK2, EPHA5, EPN2, F2, FAM193A, FERMT2, FGF14, GIPR, GJC2, GK2, GPATCH3, H1-5, H2AC20, H3C13, H3C14, H3C15, HENMT1, HK2, HSP90AB1, HSP90AB3P,
HSPA1A, HSPA5, IFIH1, IFITM2, IFITM3, IL19, INO80, IPO13, IRF2, IRF8, ITIH6, KAZN, KBTBD12, KDM4C, KDM7A, KLHL42, KMT2E, LACC1, LARP4B, LAT2, LRR1, LRTOMT, MAD2L2, MANBAL, MAPK4,
MBOAT2, MIS18BP1, MMP23B, MOB3C, MPRIP, MRAP2, MX1, MX2, MYO16, MYOT, N4BP2L2, NAA60, NABP1, NECAB2, NEUROD1, NUGGC, OCEL1, ORAI3, OSCP1, PAN2, PARK7, PCDH15, PCDH8, PDE4A, PELI3,
PERP, PFN2, PGAP3, PIBF1, PLA2G4E, PPP1R42, PRUNE1, PSG1, PSG3, PSG4, PSG6, PSG7, PSG8, PSG9, PTGER4, PWWP2B, PYCR2, RAB9A, RAD51B, RBM10, RBP2, RFK, RGSL1, RNF183, RSPH9,
SERPINF2, SGK1, SH2B1, SLA, SLC15A1, SLC17A6, SLC24A1, SLC25A47, SLC7A7, SLC9B2, SMAP2, TADA1, TJAP1, TNFRSF8, TNFSF10, TOMT, TRANK1, TRH, TRIM50, TSHZ2, TTC39A, TWF2, UNC93B1, WDFY3, XPA,
ZBTB21, ZFAND5, ZNF831

Set: PMC10194374-mmc2.xlsx-down NA Vs Control-Unnamed 13
Study: PMC10194374
